5-((4-methylphenyl)methylene)-2-(phenylamino)-4(5H)-thiazolone
Homo sapiens, Harmonizome dataset CTD Gene-Chemical Interactions

Link: http://ctdbase.org/detail.go?type=chem&acc=C503119
Set type: chemical
Association: gene-chemical associations by manual literature curation
Measurement: association by literature curation

Genes (14):
- BCL2 (BCL2 apoptosis regulator)
- CASP3 (caspase 3)
- CASP8 (caspase 8)
- CASP9 (caspase 9)
- CCNA2 (cyclin A2)
- CCNB1 (cyclin B1)
- CDC25C (cell division cycle 25C)
- H3-4 (H3.4 histone, cluster member)
- MAPK1 (mitogen-activated protein kinase 1)
- MAPK14 (mitogen-activated protein kinase 14)
- MAPK3 (mitogen-activated protein kinase 3)
- MAPK8 (mitogen-activated protein kinase 8)
- MAPK9 (mitogen-activated protein kinase 9)
- PARP1 (poly(ADP-ribose) polymerase 1)
